GO term: detoxification of cadmium ion
Species: Canis lupus familiaris
Database: Gene Ontology annotations
Description: Any process that reduces or removes the toxicity of cadmium ion. These may include transport of cadmium away from sensitive areas and to compartments or complexes whose purpose is sequestration of cadmium ion.
Identifier: GO:0071585
Parent terms: is a detoxification of inorganic compound; part of stress response to cadmium ion
Child terms with annotated genes: cellular detoxification of cadmium ion (3)
Aspect: biological process
Evidence codes: IEA electronic annotation

Genes annotated directly (1):
- MT-III (transcription initiation factor TFIID subunit 4): involved in, IEA

Further genes annotated to more specific terms (3):
- ABCB6 (ATP binding cassette subfamily B member 6)
- SLC11A1 (solute carrier family 11 member 1)
- SLC39A8 (solute carrier family 39 member 8)
